notch3
Homo sapiens, Harmonizome dataset GeneRIF Biological Term Annotations

notch 3. This gene encodes the third discovered human homologue of the Drosophilia melanogaster type I membrane protein notch. In Drosophilia, notch interaction with its cell-bound ligands (delta, serrate) establishes an intercellular signalling pathway that plays a key role in neural development. Homologues of the notch-ligands have also been identified in human, but precise interactions between these ligands and the human notch homologues remains to be determined. Mutations in NOTCH3 have been identified as the underlying cause of cerebral autosomal dominant arteriopathy with subcortical infarcts and leukoencephalopathy (CADASIL). [provided by RefSeq, Jul 2008] (NCBI Entrez Gene Database, 4854)

Set type: biological term
Association: gene-biological term associations from literature-supported statements describing functions of genes
Measurement: association by literature curation

Genes (38):
- ALDH1A1 (aldehyde dehydrogenase 1 family member A1)
- ALOX5AP (arachidonate 5-lipoxygenase activating protein)
- APOD (apolipoprotein D)
- BCL2L11 (BCL2 like 11)
- CCAR1 (cell division cycle and apoptosis regulator 1)
- CCND1 (cyclin D1)
- CDKN1A (cyclin dependent kinase inhibitor 1A)
- CDKN1C (cyclin dependent kinase inhibitor 1C)
- CTCFL (CCCTC-binding factor like)
- DLL1 (delta like canonical Notch ligand 1)
- DLL4 (delta like canonical Notch ligand 4)
- EGFR (epidermal growth factor receptor)
- ERBB2 (erb-b2 receptor tyrosine kinase 2)
- HES1 (hes family bHLH transcription factor 1)
- HES5 (hes family bHLH transcription factor 5)
- HES6 (hes family bHLH transcription factor 6)
- HEY1 (hes related family bHLH transcription factor with YRPW motif 1)
- HEY2 (hes related family bHLH transcription factor with YRPW motif 2)
- IL6 (interleukin 6)
- JAG1 (jagged canonical Notch ligand 1)
- JAG2 (jagged canonical Notch ligand 2)
- MAPK14 (mitogen-activated protein kinase 14)
- MIR1-1 (microRNA 1-1)
- MIR150 (microRNA 150)
- MIR206 (microRNA 206)
- MSI1 (musashi RNA binding protein 1)
- MTHFR (methylenetetrahydrofolate reductase)
- NOTCH1 (notch receptor 1)
- NOTCH2 (notch receptor 2)
- NOTCH3 (notch receptor 3)
- NOTCH4 (notch receptor 4)
- PAWR (pro-apoptotic WT1 regulator)
- PBX1 (PBX homeobox 1)
- PTCRA (pre T cell antigen receptor alpha)
- RGS5 (regulator of G protein signaling 5)
- SLC29A1 (solute carrier family 29 member 1 (Augustine blood group))
- STRAP (serine/threonine kinase receptor associated protein)
- THAP1 (THAP domain containing 1)
